Organism: Gallus gallus
Source: miEAA, miRBase Seed family mature

microRNAs (3):
gga-miR-29a-3p, gga-miR-29c-3p, gga-miR-29b-3p

microRNA set: AGCACCA
